# cytoplasmic stress granule assembly

Organism: Danio rerio
Source: Gene Ontology annotations
Aspect: biological process
Evidence codes: IBA biological aspect of ancestor; IGI genetic interaction; IMP mutant phenotype; ISS sequence or structural similarity

The aggregation, arrangement and bonding together of proteins and RNA molecules to form a cytoplasmic stress granule.

Genes annotated directly (3):
- ddx6 (DEAD-box helicase 6): acts upstream of or within, IGI with ZFIN:ZDB-MRPHLNO-161208-1, ZFIN:ZDB-MRPHLNO-161208-2 PMID:27489304; IMP PMID:27489304 | involved in, IBA
- ddx61 (DEAD (Asp-Glu-Ala-Asp) box helicase 61): acts upstream of or within, IGI with ZFIN:ZDB-MRPHLNO-161208-1, ZFIN:ZDB-MRPHLNO-161208-2 PMID:27489304; IMP PMID:27489304 | involved in, IBA
- ythdf2 (YTH N6-methyladenosine RNA binding protein F2): involved in, ISS

Genes annotated directly: involved in, IBA (6):
lsm14ab, atxn2l, g3bp1, atxn2, lsm14aa, ubap2l

Identifier: GO:0034063
Parent terms: is a membraneless organelle assembly
